microRNA set: PLK2
Species: Homo sapiens
Database: miEAA, miRTarBase mature

microRNAs (11):
hsa-miR-5011-5p hsa-miR-3613-3p hsa-miR-676-5p hsa-miR-8076 hsa-miR-4529-5p hsa-miR-98-5p hsa-miR-1-3p hsa-miR-27b-3p hsa-miR-190a-3p hsa-miR-3187-3p hsa-miR-126-3p
